Compound: benzocaine
Species: Homo sapiens
Database: DrugCentral

Targets (10):
- SCN7A (sodium voltage-gated channel alpha subunit 7): blocker; mechanism of action; ion channel
- SCN11A (sodium voltage-gated channel alpha subunit 11): blocker; mechanism of action; ion channel
- SCN2A (sodium voltage-gated channel alpha subunit 2): blocker; mechanism of action; ion channel
- SCN3A (sodium voltage-gated channel alpha subunit 3): blocker; mechanism of action; ion channel
- SCN1A (sodium voltage-gated channel alpha subunit 1): blocker; mechanism of action; ion channel
- SCN9A (sodium voltage-gated channel alpha subunit 9): blocker; mechanism of action; ion channel
- SCN5A (sodium voltage-gated channel alpha subunit 5): blocker; mechanism of action; pED50 3.495; ion channel
- SCN10A (sodium voltage-gated channel alpha subunit 10): blocker; mechanism of action; ion channel
- SCN8A (sodium voltage-gated channel alpha subunit 8): blocker; mechanism of action; ion channel
- SCN4A (sodium voltage-gated channel alpha subunit 4): blocker; mechanism of action; ion channel
